Organism: Mus musculus
Source: miEAA, GO Annotations indirect mature

microRNAs (9):
mmu-miR-712-5p mmu-miR-3084-3p mmu-miR-34c-5p mmu-miR-34a-5p mmu-miR-205-5p mmu-miR-34b-5p mmu-miR-26a-5p mmu-miR-9-5p mmu-miR-127-3p

microRNA set: regulation of memory T cell differentiation (GO:0043380)
